PBMC-L3-gamma-delta T 2
Homo sapiens, Enrichr library Azimuth 2023

Set type: marker genes of a cell type
Resource: https://azimuth.hubmapconsortium.org/

Genes (9):
- ZNF683 (zinc finger protein 683)
- TRGC1 (T cell receptor gamma constant 1)
- CD3D (CD3 delta subunit of T-cell receptor complex)
- KIR3DL2 (killer cell immunoglobulin like receptor, three Ig domains and long cytoplasmic tail 2)
- TRDV1 (T cell receptor delta variable 1)
- CD3G (CD3 gamma subunit of T-cell receptor complex)
- TRDC (T cell receptor delta constant)
- KLRC1 (killer cell lectin like receptor C1)
- GZMH (granzyme H)
